# CAGCAAA

Organism: Homo sapiens
Source: miEAA, miRBase Seed family mature

microRNAs (1):
hsa-miR-545-3p
